# G-protein activated inward rectifier potassium channel activity (GO:0015467)

Organism: Homo sapiens
Source: miEAA, GO Annotations indirect mature

microRNAs (14):
- hsa-miR-24-3p
- hsa-miR-6821-5p
- hsa-miR-3664-3p
- hsa-miR-4768-3p
- hsa-miR-214-5p
- hsa-miR-5690
- hsa-miR-4284
- hsa-miR-4433a-3p
- hsa-miR-7977
- hsa-miR-510-5p
- hsa-miR-6811-3p
- hsa-miR-6847-3p
- hsa-miR-6514-3p
- hsa-miR-512-5p
